Organism: Homo sapiens
Source: miEAA, miRTarBase mature

microRNAs (2):
hsa-miR-511-5p, hsa-miR-593-3p

microRNA set: PROP1
